GO term: chondroitin-glucuronate 5-epimerase activity
Species: Mus musculus
Database: Gene Ontology annotations
Description: Catalysis of the reaction: chondroitin D-glucuronate = dermatan L-iduronate.
Identifier: GO:0047757
Parent terms: is a racemase and epimerase activity, acting on carbohydrates and derivatives
Aspect: molecular function
Evidence codes: IBA biological aspect of ancestor; IEA electronic annotation; IMP mutant phenotype; ISO sequence orthology; ISS sequence or structural similarity

Genes annotated directly (2):
- Dse (dermatan sulfate epimerase): enables, IEA; ISS; IBA; ISO
- Dsel (dermatan sulfate epimerase-like): enables, IMP PMID:22496542; IBA
